Organism: Rattus norvegicus
Source: Rat Genome Database disease ontology annotations
Evidence codes: ISO sequence orthology

Genes annotated directly (2):
- Gpsm2 (G-protein signaling modulator 2): ISO from OMIM; ISO from ClinVar PMID:10449658; ISO from CTD PMID:22578326; 1 more
- Sptb (spectrin, beta, erythrocytic): ISO from ClinVar PMID:1391962

Disease: Chudley-Mccullough syndrome
Identifier: DOID:9000177
Synonyms: autosomal recessive deafness 82; bilateral sensorineural deafness and hydrocephalus due to foramen of monro obstruction; CMCS; DFNB82; sensorineural deafness with partial agenesis of the corpus callosum and arachnoid cysts
Parent terms: is a sensorineural hearing loss; is a syndrome; is a Agenesis of Corpus Callosum; is a Arachnoid Cysts
